PMC12778058-sciadv.aea0567_sm.pdf-110-TCF1_2_HNF1A
Homo sapiens, Harmonizome dataset Rummagene Transcription Factor Associations 2026

Study: PMC12778058
Set type: transcription factor
Association: gene-transcription factor associations from automated text-mining of biomedical literature
Measurement: association by text-mining

Genes (10):
FAS, CD69, IL7R, ICOS, CCR4, SELL, TNFRSF18, CCR7, CCR2, TNFRSF4
